GO term: 5'-tyrosyl-DNA phosphodiesterase activity
Species: Macaca mulatta
Database: Gene Ontology annotations
Description: Catalysis of the hydrolysis of 5'-phosphotyrosyl groups formed as covalent intermediates (in DNA backbone breakage) between DNA topoisomerase II and DNA.
Identifier: GO:0070260
Parent terms: is a tyrosyl-DNA phosphodiesterase activity
Aspect: molecular function
Evidence codes: IBA biological aspect of ancestor; IEA electronic annotation

Genes annotated directly (1):
- TDP2 (tyrosyl-DNA phosphodiesterase 2): enables, IBA; IEA
